Gene list: negative regulation of DNA-templated DNA replication
Species: Homo sapiens
Database: Harmonizome dataset GO Biological Process Annotations 2023
Description: Any process that stops, prevents, or reduces the frequency, rate or extent of DNA-dependent DNA replication. (Gene Ontology, GO_2000104)
Link: http://amigo.geneontology.org/amigo/term/GO_2000104
Set type: biological process
Association: gene-biological process associations from curated gene annotations
Measurement: association by literature curation

Genes (8):
- CAMSAP3 (calmodulin regulated spectrin associated protein family member 3)
- CDT1 (chromatin licensing and DNA replication factor 1)
- FBXO5 (F-box protein 5)
- GMNN (geminin DNA replication inhibitor)
- LIG3 (DNA ligase 3)
- SLFN11 (schlafen family member 11)
- TIMELESS (timeless circadian regulator)
- TIPIN (TIMELESS interacting protein)
